# Metabolism: mitochondria: iron sulfur assembly

Organism: Caenorhabditis elegans
Source: WormCat

Genes (4):
F39H2.3, iscu-1, Y39B6A.3, Y54G11A.9
